Compound: MIDODRINE
Species: Homo sapiens
Database: DGIdb

Targets (8):
- ADRA1A (adrenoceptor alpha 1A): agonist; ChEMBL, TEND, TdgClinicalTrial
- ADRA1B (adrenoceptor alpha 1B): agonist; ChEMBL, TEND, TdgClinicalTrial
- ADRA1D (adrenoceptor alpha 1D): agonist; ChEMBL, TTD
- CYP1A2 (cytochrome P450 family 1 subfamily A member 2): DTC
- CYP2C19 (cytochrome P450 family 2 subfamily C member 19): DTC
- CYP2C9 (cytochrome P450 family 2 subfamily C member 9): DTC
- CYP2D6 (cytochrome P450 family 2 subfamily D member 6 (gene/pseudogene)): DTC
- CYP3A4 (cytochrome P450 family 3 subfamily A member 4): DTC
